GO term: thioredoxin-disulfide reductase (NADPH) activity
Species: Sus scrofa
Database: Gene Ontology annotations
Description: Catalysis of the reaction: thioredoxin-dithiol + NADP+ = thioredoxin-disulfide + H+ + NADPH.
Identifier: GO:0004791
Synonyms: NADPH:oxidized thioredoxin oxidoreductase activity; thioredoxin reductase (NADPH) activity; thioredoxin-disulfide reductase (NADP) activity
Parent terms: is a antioxidant activity; is a protein-disulfide reductase [NAD(P)H] activity
Aspect: molecular function
Evidence codes: IBA biological aspect of ancestor; IEA electronic annotation; ISS sequence or structural similarity

Genes annotated directly (5):
- NXN (nucleoredoxin): enables, IEA; IBA
- SELENOT (selenoprotein T): enables, IEA
- TXNRD1 (thioredoxin reductase 1): enables, IEA; ISS; IBA
- TXNRD2 (thioredoxin reductase 2): enables, IEA
- TXNRD3 (thioredoxin reductase 3): enables, IEA; IBA
